POLE4
Homo sapiens, Harmonizome dataset Pathway Commons Protein-Protein Interactions

polymerase (DNA-directed), epsilon 4, accessory subunit. POLE4 is a histone-fold protein that interacts with other histone-fold proteins to bind DNA in a sequence-independent manner. These histone-fold protein dimers combine within larger enzymatic complexes for DNA transcription, replication, and packaging.[supplied by OMIM, Apr 2004] (NCBI Entrez Gene Database, 56655)

Link: http://www.ncbi.nlm.nih.gov/gene/56655
Set type: interacting protein
Association: protein-protein associations from low-throughput or high-throughput protein-protein interaction data
Measurement: association by data aggregation

Genes (44):
AHCY, ALMS1, ANAPC1, ARHGEF12, DOHH, EIF3A, EIF3B, EIF3C, EIF3D, EIF3E, EIF3F, EIF3K, EIF3L, EML3, EPPK1, FLAD1, FOXC1, GAK, GOLGA1, HERC2, HSPA13, LIMD1, MAP3K7, MCL1, MSH2,
NFU1, NRF1, NUP133, OSBPL3, OSBPL6, PARP4, POLE, POLE2, POLE3, PUM2, RAD17, SARS1, TAF1, TRPS1, UBC, UBE3A, VBP1, YEATS2, ZNRD2
